negative regulation of Arp2/3 complex-mediated actin nucleation
Caenorhabditis elegans, Gene Ontology annotations

Any process that stops, prevents, or reduces the frequency, rate or extent of actin nucleation mediated by the Arp2/3 complex and interacting proteins.

Identifier: GO:0034316
Parent terms: is a regulation of Arp2/3 complex-mediated actin nucleation; is a negative regulation of actin nucleation
Regulates: negatively regulates Arp2/3 complex-mediated actin nucleation
Aspect: biological process
Evidence codes: IBA biological aspect of ancestor

Genes annotated directly (1):
- Y50D7A.10 (ADF-H domain-containing protein): involved in, IBA
